Disease: choledocholithiasis
Species: Rattus norvegicus
Database: Rat Genome Database disease ontology annotations
Description: A common bile duct disease characterized by the presence of at least one gallstone in the common bile duct.
Identifier: DOID:11755
Synonyms: biliary calculus; common bile duct cholelithiasis
Parent terms: is a cholelithiasis; is a common bile duct disease
Evidence codes: ISO sequence orthology

Genes annotated directly (1):
- Aspg (asparaginase): ISO from CTD PMID:12902918
